Organism: Homo sapiens
Source: Harmonizome dataset KEA Substrates of Kinases
Set type: kinase
Association: substrate-kinase associations from low-throughput or high-throughput phosphoproteomics data
Measurement: association by data aggregation

Genes (2):
CDK1, PLK1

Gene set: PKMYT1
protein kinase, membrane associated tyrosine/threonine 1. This gene encodes a member of the serine/threonine protein kinase family. The encoded protein is a membrane-associated kinase that negatively regulates the G2/M transition of the cell cycle by phosphorylating and inactivating cyclin-dependent kinase 1. The activity of the encoded protein is regulated by polo-like kinase 1. Alternatively spliced transcript variants encoding multiple isoforms have been observed for this gene. [provided by RefSeq, May 2012] (NCBI Entrez Gene Database, 9088)
Link: http://www.ncbi.nlm.nih.gov/gene/9088
